# ATR signaling pathway

Organism: Homo sapiens
Source: Harmonizome dataset PID Pathways
Set type: pathway
Association: protein-pathway associations from curated pathways
Measurement: association by literature curation

The ATM and Rad3-related (ATR) serine/threonine kinase mediated signaling responds to several kinds of DNA damage, of which single-stranded DNA (ssDNA) exerts a key role. ssDNAs are induced by stressed replication forks. ATR acting on its substrates prevents the cell from erroneous mitotic entry, plays a key role in interstrand cross link (ICL) repair pathway and also exerts important regulatory roles in homologous recombination pathway of double-strand break repair. (Pathway Ontology, PW_0001362)

Genes (39):
- RFC4 (replication factor C subunit 4)
- SMARCAL1 (SNF2 related chromatin remodeling annealing helicase 1)
- YWHAZ (tyrosine 3-monooxygenase/tryptophan 5-monooxygenase activation protein zeta)
- TIMELESS (timeless circadian regulator)
- CEP164 (centrosomal protein 164)
- PLK1 (polo like kinase 1)
- RAD9A (RAD9 checkpoint clamp component A)
- CDC6 (cell division cycle 6)
- NBN (nibrin)
- CDK2 (cyclin dependent kinase 2)
- HUS1 (HUS1 checkpoint clamp component)
- MCM2 (minichromosome maintenance complex component 2)
- RAD51 (RAD51 recombinase)
- SSPOP (SCO-spondin, pseudogene)
- ATR (ATR checkpoint kinase)
- RAD17 (RAD17 checkpoint clamp loader component)
- FBXW11 (F-box and WD repeat domain containing 11)
- ATRIP (ATR interacting protein)
- PPP2R2B (protein phosphatase 2 regulatory subunit Bbeta)
- CDC25C (cell division cycle 25C)
- PPP2R1A (protein phosphatase 2 scaffold subunit Aalpha)
- CCNA2 (cyclin A2)
- RFC2 (replication factor C subunit 2)
- CLSPN (claspin)
- RPA2 (replication protein A2)
- RFC5 (replication factor C subunit 5)
- CHEK1 (checkpoint kinase 1)
- MDM2 (MDM2 proto-oncogene)
- YWHAB (tyrosine 3-monooxygenase/tryptophan 5-monooxygenase activation protein beta)
- RFC3 (replication factor C subunit 3)
- PPP2CA (protein phosphatase 2 catalytic subunit alpha)
- TOPBP1 (DNA topoisomerase II binding protein 1)
- BRCA2 (BRCA2 DNA repair associated)
- FANCD2 (FA complementation group D2)
- RAD1 (RAD1 checkpoint DNA exonuclease)
- RPA1 (replication protein A1)
- TIPIN (TIMELESS interacting protein)
- CDC25A (cell division cycle 25A)
- MCM7 (minichromosome maintenance complex component 7)

Link: http://public.ndexbio.org/#/network/8991cbac-618b-11e5-8ac5-06603eb7f303
